Organism: Mus musculus
Source: Mouse Genome Informatics, Mammalian Phenotype annotations of single-gene genotypes

Genes whose perturbation gives this phenotype (1):
- Edar (ectodysplasin-A receptor): Edar<dl-J>/Edar<dl-J> PMID:9799834

Phenotype: absent sweat gland
absence of any of the coil glands of the skin that secrete sweat
Identifier: MP:0006367
Parent terms: is a abnormal sweat gland morphology
